Ionocyte (id:349)
Homo sapiens, Enrichr library HuBMAP ASCT plus B augmented w RNAseq Coexpression

Set type: marker genes of a cell type
Resource: https://hubmapconsortium.github.io/ccf-asct-reporter/

Genes (95):
LYPD2, CYP2G2P, CFTR, C11orf97, CEACAM6, VTCN1, TFF3, AKAP14, DNAI2, ILDR1, UGT2A2, SLC5A8, MORN5, CFAP73, RNF183, MSMB, BPIFA1, CFAP144, FAM3D, CAPN13, CEACAM5, FXYD3, AGR3, CFAP141, FUT3,
SPATS1, UCN3, DUOX2, SERPINB11, CEACAM7, CYP2A13, GSTA3, BPIFA2, SCNN1B, SCGB1A1, VMO1, FUT6, CLDN8, TTLL10, SERPINB3, SLPI, PRSS22, GSTA2, TMC4, LCN2, SACK1E, ADH7, EPPIN-WFDC6, AQP5, TUBA4B,
SLC6A14, SCGB2A1, KRT40, ERN2, CIMIP1, OR1M1, SLC44A4, MUC20, MUC5AC, SLC25A47P1, TJP3, SCGB3A1, FAM3B, ASCL3, CD164L2, STOML3, GGT6, ANKRD66, SMIM22, WFDC2, CXCL17, TMEM45B, PLEKHS1, DUOXA2, PRR15L,
PIGR, LHFPL7, FOXI1, ELF3, SLC13A2, MFSD6L, TEKT1, AGR2, TMC5, PI3, BPIFB1, MS4A8, DEFB1, ATP6V0B, TMEM190, TSPAN1, HSPD1P21, TMPRSS2, WFDC6, GSTA1
